GO term: regulation of brood size
Species: Bos taurus
Database: Gene Ontology annotations
Description: Any process that modulates brood size. Brood size is the number of progeny that survive embryogenesis and are cared for at one time.
Identifier: GO:0060378
Parent terms: is a multi-multicellular organism process; is a multicellular organismal reproductive process; is a biological regulation
Aspect: biological process
Evidence codes: ISS sequence or structural similarity

Genes annotated directly (1):
- TEKT3 (tektin 3): acts upstream of positive effect, ISS
